# ATUZAGINSTAT

Organism: Homo sapiens
Source: Probes & Drugs

Targets (6):
- CTSH (cathepsin H): biochemical pActivity 6.25
- CTSL (cathepsin L): biochemical pActivity 5.33
- CTSF (cathepsin F): biochemical pActivity 5.21
- CTSB (cathepsin B): biochemical pActivity 6.42
- CTSS (cathepsin S): biochemical pActivity 4.53
- CTSK (cathepsin K): biochemical pActivity 6.93
